CREB1 (Homo sapiens): relations recorded in curated interaction databases

CREB1 interacts with ABHD2 (BIND) [PMID 15688015]; ABL1 (BioGRID/HPRD) [PMID 7565761]; AEN (BIND) [PMID 15688015]; AGR2 (IntAct/BioGRID) [PMID 32296183]; AKT1 (BioGRID/HPRD) [PMID 9829964, 12519783]; ANKRD17 (IntAct/BioGRID) [PMID 25609649]; AP1G1 (BioGRID) [PMID 35831314]; APOA1 (BIND) [PMID 15806162]; AR (BioGRID) [PMID 15691881, 33640491]; ARHGAP11A (BIND) [PMID 15688015]; ARHGAP22 (IntAct/BioGRID) [PMID 28514442, 33961781]; ARIH1 (IntAct/BioGRID) [PMID 28514442, 33961781]; ARNT (IntAct/BioGRID) [PMID 25609649]; ARNT2 (BIND) [PMID 15688015]; ARPC1B (BioGRID) [PMID 36380368]; ARV1 (BioGRID) [PMID 26186194]; ATF1 (BIND/IntAct/BioGRID/HPRD) [PMID 8384217, 12805554, 20102225, 25609649]; ATF2 (BIND/BioGRID) [PMID 15546613, 26344197]; ATF6 (IntAct/BioGRID) [PMID 19543265, 20936779]; ATF7 (BioGRID) [PMID 22939629]; ATF7IP (IntAct/BioGRID) [PMID 20936779]; ATM (BIND/BioGRID/HPRD) [PMID 15073328, 15806162, 16293623, 17209043]; ATR (IntAct/BioGRID) [PMID 16293623]; ATXN3 (BioGRID) [PMID 11572863]; BACH1 (IntAct) [PMID 20102225].
CREB1 interacts with BCAR3 (BioGRID) [PMID 33961781]; BIRC2 (BIND) [PMID 15806162]; BIRC3 (BIND) [PMID 15806162]; BRCA1 (IntAct) [PMID 9926942]; BRD10 (IntAct/BioGRID) [PMID 20936779]; BRD4 (BioGRID) [PMID 35987950]; BRD8 (BioGRID) [PMID 33961781]; C15orf40 (BIND) [PMID 15688015]; C2orf73 (BioGRID) [PMID 33961781]; C5orf24 (IntAct/BioGRID) [PMID 25609649]; CAMK2A (BioGRID) [PMID 8663317]; CAPZA1 (BioGRID) [PMID 35831314]; CAPZB (BioGRID) [PMID 35831314]; CARM1 (BioGRID) [PMID 16330542]; CCDC6 (BioGRID) [PMID 20498639]; CCNB2 (BioGRID) [PMID 33961781]; CCND1 (BIND) [PMID 15806162]; CCT3 (BioGRID) [PMID 35831314]; CCT7 (BioGRID) [PMID 35831314]; CD82 (BIND) [PMID 15806162]; CDK1 (BioGRID) [PMID 24413556]; CEBPB (BioGRID/HPRD) [PMID 12773552]; CENPQ (BioGRID) [PMID 33961781]; CEP19 (BioGRID) [PMID 33961781]; CFH (BioGRID) [PMID 34943047].
CREB1 interacts with CHD3 (IntAct/BioGRID/HPRD) [PMID 16169070]; CHD8 (IntAct/BioGRID) [PMID 20936779]; CIC (BioGRID) [PMID 29844126]; CPEB1 (BioGRID) [PMID 33961781]; CREB3L3 (IntAct) [PMID 20102225]; CREBBP (BIND/IntAct/DIP/BioGRID/HPRD) [PMID 7870179, 7913207, 8028671, 8413673, 8663317, 9413984 and 25 more]; CREM (BIND/IntAct/BioGRID/HPRD) [PMID 7809053, 12805554, 22531917, 25609649]; CRTC1 (BIND/IntAct/BioGRID) [PMID 15454081, 20936779, 32296183]; CRTC2 (IntAct/BioGRID) [PMID 32296183]; CRY1 (BioGRID) [PMID 33961781]; CSGALNACT2 (IntAct/BioGRID) [PMID 28514442]; CSNK1D (BioGRID) [PMID 17209043]; CSNK2A1 (BioGRID) [PMID 17209043]; CSNK2B (BioGRID) [PMID 17209043]; CSTF3 (BIND) [PMID 15806162]; CTNNB1 (BIND/BioGRID) [PMID 15735679, 17962194, 19223551, 23671189]; CTSD (BIND) [PMID 15806162]; CUEDC2 (BioGRID) [PMID 33125618]; CUL5 (BioGRID) [PMID 36662868]; CYP19A1 (BIND) [PMID 15688015]; CYP1A1 (BIND) [PMID 15688015]; DACH1 (BioGRID) [PMID 16980615]; DAXX (BioGRID) [PMID 22185778]; DDB2 (BIND) [PMID 15806162]; DEAF1 (BioGRID) [PMID 23846693].
CREB1 interacts with DLG2 (BIND) [PMID 15806162]; DNAAF8 (IntAct/BioGRID) [PMID 28514442]; DNAJC3 (BioGRID) [PMID 35831314]; DNMT3B (BioGRID) [PMID 19786833]; DNMT3L (BioGRID) [PMID 24952347]; DR1 (BioGRID) [PMID 22939629]; DYRK1A (BIND/HPRD) [PMID 15694837]; E2F1 (BIND) [PMID 11799067, 15619620]; E2F3 (BIND) [PMID 11799067]; E2F4 (BIND) [PMID 11799067, 15525513, 15782160]; EDF1 (HPRD) [PMID 10567391]; EHD1 (BIND) [PMID 15806162]; EIF4B (BioGRID) [PMID 35831314]; EMC4 (BIND) [PMID 15688015]; ENTPD2 (BioGRID) [PMID 33961781]; EP300 (IntAct/BioGRID) [PMID 7870179, 10506141, 11313407, 12665587, 17476304, 21212407 and 4 more]; ERG28 (IntAct/BioGRID/HPRD) [PMID 16169070]; ESR1 (BIND) [PMID 15345050]; ESR2 (BioGRID) [PMID 29509190]; ETS1 (BioGRID) [PMID 18676374]; FEV (IntAct/BioGRID) [PMID 35140242]; FEZ1 (IntAct/BioGRID) [PMID 28514442]; FGF4 (BIND) [PMID 15806162]; FHL2 (BioGRID) [PMID 11046156]; FHL3 (BioGRID) [PMID 11046156].
CREB1 interacts with FHL5 (BioGRID/HPRD) [PMID 11046156]; FLI1 (BIND) [PMID 15806162, 16007217]; FLRT1 (BIND) [PMID 15806162]; FOSL1 (BIND/BioGRID) [PMID 15806162, 33961781]; FOXA1 (IntAct/BioGRID) [PMID 25609649]; FOXC1 (IntAct/BioGRID) [PMID 25609649]; FOXC2 (IntAct/BioGRID) [PMID 25609649]; FOXE1 (IntAct/BioGRID) [PMID 25609649]; FOXO3 (BIND) [PMID 15688014]; FZD7 (BioGRID) [PMID 33961781]; GAL (BIND) [PMID 15806162]; GLI2 (BioGRID/HPRD) [PMID 10074179]; GPS2 (IntAct/BioGRID) [PMID 26186194, 28514442]; GSK3A (BioGRID) [PMID 14635195]; GSK3B (BioGRID/HPRD) [PMID 12162494, 14635195]; GSTP1 (BIND) [PMID 15806162]; GTF2A1 (IntAct/BioGRID) [PMID 20936779]; GTF2F2 (HPRD) [PMID 8628277]; GTF2H1 (BIND) [PMID 15806162]; H2BC1 (IntAct/BioGRID) [PMID 25609649]; H2BC11 (IntAct/BioGRID) [PMID 25609649]; H3-4 (IntAct/BioGRID) [PMID 25609649]; H3C1 (BioGRID) [PMID 12933667, 19279000]; H3C10 (BioGRID) [PMID 12933667, 19279000]; H3C11 (BioGRID) [PMID 12933667, 19279000].
CREB1 interacts with H3C12 (BioGRID) [PMID 12933667, 19279000]; H3C2 (BioGRID) [PMID 12933667, 19279000]; H3C3 (BioGRID) [PMID 12933667, 19279000]; H3C4 (BioGRID) [PMID 12933667, 19279000]; H3C6 (BioGRID) [PMID 12933667, 19279000]; H3C7 (BioGRID) [PMID 12933667, 19279000]; H3C8 (BioGRID) [PMID 12933667, 19279000]; H4C1 (BioGRID) [PMID 30804502]; H4C11 (BioGRID) [PMID 30804502]; H4C12 (BioGRID) [PMID 30804502]; H4C13 (BioGRID) [PMID 30804502]; H4C14 (BioGRID) [PMID 30804502]; H4C15 (BioGRID) [PMID 30804502]; H4C16 (BioGRID) [PMID 30804502]; H4C2 (BioGRID) [PMID 30804502]; H4C3 (BioGRID) [PMID 30804502]; H4C4 (BioGRID) [PMID 30804502]; H4C5 (BioGRID) [PMID 30804502]; H4C6 (BioGRID) [PMID 30804502]; H4C8 (BioGRID) [PMID 30804502]; H4C9 (BioGRID) [PMID 30804502]; HBB (BIND) [PMID 15806162]; HBE1 (BIND) [PMID 15806162]; HDAC1 (BioGRID) [PMID 12567184, 20473547]; HDAC2 (BioGRID) [PMID 12567184, 20473547].
CREB1 interacts with HDAC8 (BioGRID) [PMID 19070599]; HIF1A (BIND/BioGRID) [PMID 15780936, 27808477]; HIPK3 (IntAct/BioGRID) [PMID 20936779]; HIVEP1 (BioGRID) [PMID 32296183]; HMGA1 (IntAct/BioGRID) [PMID 25609649]; HMGA2 (IntAct/BioGRID) [PMID 25609649]; HNF1B (BioGRID) [PMID 9671480]; HNRNPK (BioGRID) [PMID 35831314]; HOXD13 (IntAct/BioGRID) [PMID 25609649]; HPS6 (IntAct/HPRD) [PMID 16169070]; HSPA4 (IntAct/BioGRID) [PMID 35140242]; HSPA4L (IntAct/BioGRID) [PMID 35140242]; HSPH1 (IntAct/BioGRID) [PMID 35140242]; HTR1A (BioGRID) [PMID 35199941]; HTT (IntAct/BioGRID) [PMID 16207717, 32814053]; ICE2 (BioGRID) [PMID 33961781]; IFT74 (IntAct/BioGRID) [PMID 28514442]; IGF2 (BIND) [PMID 15806162]; IGF2-AS (BIND) [PMID 15806162]; JUN (BIND/IntAct/BioGRID) [PMID 2138276, 15546613, 25609649]; JUND (IntAct/BioGRID) [PMID 25609649]; KAT5 (BioGRID/HPRD) [PMID 10720489]; KCNIP3 (BioGRID/HPRD) [PMID 12198160]; KRT38 (BioGRID) [PMID 33961781]; LAX1 (BioGRID) [PMID 26186194].
CREB1 interacts with LMO1 (BIND) [PMID 15806162]; MAB21L2 (BioGRID) [PMID 33961781]; MAML2 (BioGRID) [PMID 20936779, 32296183]; MAP1A (BIND) [PMID 15688015]; MAPK14 (BioGRID/HPRD) [PMID 11377386, 23532963]; MAPKAPK2 (HPRD) [PMID 8887554]; MARK2 (IntAct) [PMID 18626018]; MARK3 (IntAct) [PMID 18626018]; MAX (BIND) [PMID 12808131]; MBD1 (BIND) [PMID 14633992]; MBD2 (BIND) [PMID 14633992]; MBD3 (BIND) [PMID 14633992]; MECP2 (BIND/IntAct/BioGRID) [PMID 14633992, 25609649]; MEIS1 (IntAct/BioGRID) [PMID 20159610, 20541704]; MEN1 (BIND) [PMID 15806162]; MFAP1 (BIND) [PMID 15688015]; MFGE8 (BIND) [PMID 15688015]; MIA2 (IntAct/BioGRID) [PMID 28514442, 33961781]; MKRN2 (BioGRID) [PMID 32460013]; MMP1 (BIND) [PMID 15806162]; MRPL23 (BIND) [PMID 15806162]; MRPL52 (BioGRID) [PMID 33961781]; MTF2 (IntAct/BioGRID) [PMID 20211142]; MYB (DIP) [PMID 18385733]; MYC (BIND) [PMID 12808131, 15780936].
CREB1 interacts with MYCN (BioGRID) [PMID 35013218]; MYOD1 (BioGRID) [PMID 12665587]; NCAM1 (BIND) [PMID 15806162]; NCOR1 (BioGRID) [PMID 24315104]; NEO1 (BIND) [PMID 15688015]; NFATC1 (IntAct/BioGRID) [PMID 25609649, 27637333]; NFATC2 (IntAct/BioGRID) [PMID 25609649, 27637333]; NFIA (IntAct/BioGRID) [PMID 25609649]; NFIC (IntAct/BioGRID) [PMID 25609649]; NFIL3 (BIND/IntAct/BioGRID) [PMID 12805554, 20102225, 25609649, 28514442]; NFIX (IntAct/BioGRID) [PMID 25609649]; NFYA (IntAct/BioGRID) [PMID 25609649]; NFYB (BioGRID) [PMID 23671189]; NIT2 (IntAct/BioGRID) [PMID 25609649]; NR3C1 (BioGRID/HPRD) [PMID 7621901, 8449898, 20203101]; NR4A2 (BIND) [PMID 15961999]; NR5A2 (BioGRID) [PMID 18191017]; NSD2 (BioGRID) [PMID 33420361]; NSUN2 (BioGRID) [PMID 35831314]; NUP98 (BIND) [PMID 15806162]; OCA2 (BIND) [PMID 15688015]; ORC6 (IntAct/BioGRID) [PMID 26186194, 28514442, 33961781]; PARVA (BioGRID) [PMID 33961781]; PASK (IntAct) [PMID 21418524]; PBX2 (IntAct/BioGRID) [PMID 25609649].
CREB1 interacts with PC (BIND) [PMID 15806162]; PDX1 (HPRD) [PMID 7505393]; PFDN4 (IntAct/BioGRID) [PMID 28514442]; PHF7 (BioGRID) [PMID 33961781]; PIAS1 (IntAct/BioGRID) [PMID 20936779]; PIAS2 (IntAct/BioGRID) [PMID 32296183]; PLEKHB1 (BIND) [PMID 15806162]; POGZ (IntAct/BioGRID) [PMID 20936779]; POLR2A (BIND/IntAct/BioGRID) [PMID 15899964, 25609649]; POU2F1 (BioGRID) [PMID 12391146]; PPP1CA (BioGRID) [PMID 20498639]; PRCP (BIND) [PMID 15806162]; PRKAA1 (IntAct) [PMID 18626018]; PRKACA (IntAct/BioGRID) [PMID 11500364, 12805224, 37501933]; PRKAR1A (BioGRID) [PMID 35831314]; PRKG1 (BioGRID/HPRD) [PMID 9687510, 11175347]; PRKN (BioGRID) [PMID 35256949]; PRR20A (BioGRID) [PMID 28514442]; PRR20B (BioGRID) [PMID 28514442]; PRR20C (BioGRID) [PMID 28514442]; PRR20D (BioGRID) [PMID 28514442]; PRR20E (IntAct/BioGRID) [PMID 28514442]; PSMA4 (BIND) [PMID 15688015]; PSME3IP1 (IntAct/BioGRID) [PMID 25609649]; PTEN (BioGRID) [PMID 31217297].
CREB1 interacts with PYGM (BIND) [PMID 15806162]; RAB1A (IntAct/BioGRID/HPRD) [PMID 16169070]; RAN (BioGRID) [PMID 35831314]; RASGRP2 (BIND) [PMID 15806162]; RBBP4 (BioGRID) [PMID 10866654]; RBL1 (BIND) [PMID 15806162]; RBL2 (BIND) [PMID 15525513]; RECQL (IntAct/BioGRID) [PMID 25609649]; RECQL5 (IntAct/BioGRID/HPRD) [PMID 16169070]; RELA (BIND) [PMID 15806162]; RFX3 (IntAct/BioGRID) [PMID 20211142]; RFX5 (BioGRID) [PMID 23671189]; RGS13 (BioGRID) [PMID 20974683]; RNF111 (IntAct/BioGRID) [PMID 20936779]; RNF4 (IntAct/BioGRID) [PMID 32296183]; RPS6KA1 (IntAct/BioGRID/HPRD) [PMID 9687510, 16282323, 21832046]; RPS6KA2 (HPRD) [PMID 9687510]; RPS6KA3 (HPRD) [PMID 9687510]; RPS6KA4 (BioGRID/HPRD) [PMID 9792677]; RPS6KA5 (BioGRID/HPRD) [PMID 9687510, 9873047, 11500364]; RRM1 (BIND) [PMID 15806162]; RRM2 (BioGRID) [PMID 33961781]; SEC22B (IntAct/BioGRID) [PMID 30021884]; SEC24A (BioGRID) [PMID 35831314]; SERF2 (BIND) [PMID 15688015].
CREB1 interacts with SF1 (BIND) [PMID 15806162]; SGK1 (IntAct/HPRD) [PMID 15733869]; SIRT1 (BioGRID) [PMID 23382074]; SLC1A2 (BIND) [PMID 15806162]; SLC3A2 (BIND) [PMID 15806162]; SLC6A5 (BIND) [PMID 15806162]; SMARCA4 (BioGRID/HPRD) [PMID 16675956, 23671189]; SMARCA5 (BioGRID/HPRD) [PMID 16675956]; SMCO1 (IntAct/BioGRID) [PMID 27107012]; SNX1 (BIND) [PMID 15688015]; SOX9 (HPRD) [PMID 19113914]; SP1 (BIND) [PMID 15780936]; SPC24 (BioGRID) [PMID 35831314]; SPI1 (BIND) [PMID 15806162]; SRA1 (BioGRID) [PMID 20398657]; SREBF1 (DIP) [PMID 18385733]; SREBF2 (IntAct/BioGRID) [PMID 20936779]; SRF (HPRD) [PMID 9388250]; STAT3 (BioGRID) [PMID 26508788]; STRADB (BioGRID) [PMID 33961781]; SUZ12 (IntAct/BioGRID) [PMID 20211142]; SYCP1 (IntAct/BioGRID) [PMID 28514442]; SYT8 (BIND) [PMID 15806162]; TAF1 (BIND) [PMID 12808131, 15899964, 15988478]; TAF4 (BioGRID) [PMID 15703171].
CREB1 interacts with TCF12 (BIND) [PMID 15688015]; TCN1 (BIND) [PMID 15806162]; TCP1 (BioGRID) [PMID 35831314]; THRA (BioGRID/HPRD) [PMID 12805224]; TIPRL (BioGRID) [PMID 35831314]; TM2D3 (BIND) [PMID 15688015]; TMEM41B (BIND) [PMID 15806162]; TOLLIP (BioGRID) [PMID 33961781]; TOM1L2 (BioGRID) [PMID 33961781]; TOX4 (IntAct/BioGRID) [PMID 20936779]; TP53 (BIND/IntAct/BioGRID) [PMID 10848610, 15780936, 16009130, 16611888, 21295542, 25241761]; TP53BP1 (BIND) [PMID 15688015]; TRAF3 (BioGRID) [PMID 26755589]; TRIM11 (IntAct/BioGRID) [PMID 28514442]; TRIM21 (BioGRID) [PMID 33125618]; TRIM22 (IntAct/BioGRID) [PMID 20211142]; TRIM5 (BIND/IntAct/BioGRID) [PMID 15806162, 28514442]; TRIM6 (BIND) [PMID 15806162]; TRPV5 (IntAct/BioGRID) [PMID 26186194, 28514442]; TSPAN32 (BIND) [PMID 15806162]; TSSK4 (IntAct/BioGRID/HPRD) [PMID 15964553, 21988832]; TTF2 (IntAct/BioGRID) [PMID 25609649]; TUFT1 (IntAct/BioGRID) [PMID 26186194, 28514442, 33961781]; TXLNB (BioGRID) [PMID 33961781]; UBE2I (IntAct/BioGRID) [PMID 20936779].
CREB1 interacts with ULK2 (IntAct) [PMID 20562859]; USP7 (BioGRID) [PMID 33040080]; UVRAG (BIND) [PMID 15806162]; VIM (IntAct/BioGRID/HPRD) [PMID 16169070]; WDR59 (BioGRID) [PMID 33961781]; WEE1 (BIND) [PMID 15806162]; XRCC1 (IntAct/BioGRID) [PMID 25609649]; YAP1 (BioGRID) [PMID 23532963, 31496812, 32220262]; YWHAB (IntAct) [PMID 18626018]; YY1 (BIND/BioGRID) [PMID 7769693]; ZBTB2 (BioGRID) [PMID 33961781]; ZBTB21 (IntAct/BioGRID) [PMID 25609649]; ZHX1 (IntAct/BioGRID) [PMID 20936779]; ZMYM2 (IntAct/BioGRID) [PMID 20936779]; ZNF131 (IntAct/BioGRID) [PMID 25609649]; ZNF35 (IntAct/BioGRID) [PMID 20211142]; ZNF436 (IntAct/BioGRID) [PMID 20211142]; ZNF451 (IntAct/BioGRID) [PMID 20936779]; ZNF92 (IntAct/BioGRID) [PMID 20211142]; ZPR1 (BIND) [PMID 15806162]; ZRANB1 (BioGRID) [PMID 35944360].
CREB1 is in a complex with ATF1 (IntAct) [PMID 1655749, 12871976, 14681455, 20102225, 23661758, 28186491]; ATF4 (IntAct/CORUM) [PMID 12871976, 14681455, 23661758, 28186491]; BACH1 (IntAct) [PMID 14681455, 20102225, 23661758, 28186491, 33809182]; FHL2 (CORUM) [PMID 11046156]; FHL3 (CORUM) [PMID 11046156]; FHL5 (CORUM) [PMID 11046156]; LMO4 (CORUM) [PMID 16899735].